BANF acoustic neurinoma
Homo sapiens, Enrichr library Rare Diseases AutoRIF Gene Lists

Set type: genes associated with a disease
Resource: https://amp.pharm.mssm.edu/geneshot/

Genes (42):
ADO, APC, ARPIN, BRCA1, CABIN1, CCK, CD34, CD44, CDC42, COIL, DNMT1, DNMT3A, EBP, EGFR, ETV5, FGG, GAN, GNAS, GSTT1, HGS, KARS1, LIF, LZTR1, MKI67, MTOR,
MYC, NEFH, NF1, NF2, NSF, PAK1, PCNA, PGD, PXN, RAC1, RHOA, RHOB, RPE, SMARCB1, SPARC, VHL, YAP1
